# MP_DECREASED_GLYCOGEN_LEVEL

Organism: Mus musculus
Source: MSigDB 2026.2.Mm, Mammalian Phenotype Ontology

less than the normal concentration of a readily converted carbohydrate reserve, found in most tissues of the body, especially liver and muscle

Members (66):
Opa3, Pik3c2g, Cav1, Twist2, Ppp1r3g, Gckr, Cebpa, Acacb, Ppp1r3c, Slc30a10, Lmna, Insr, Ninj2, Prkaa2, Gbe1, Pik3cb, Epm2aip1, Lipe, Pck1, Mad2l1bp, Slc2a4, Gck, Klf15, Crtc2, Plau,
Rps6ka3, Il6st, Abcg2, Gys2, Sc5d, Dgat2, Prkag3, Bcs1l, Cd36, Plin5, Acadvl, Prkab2, Wdfy2, Gys1, Pdk4, Osmr, Pex11b, Fstl3, Whrn, Adcyap1, Acta1, Gyg1, Zbtb20, Ppp1r3a, Cyth3,
Ppara, Hacl1, Abcb11, Mark3, Irs2, Pex1, Samd4, Adra1b, Mir122, Mrap, Fabp3, Dnajb9, Pcca, Slu7, Foxo1, Ccr5

Exact source: MP:0005439
